Kinase: DAPK3 (death associated protein kinase 3)
Species: Homo sapiens
Database: KEA3, STRING library
Content: functional partners from STRING

Associated proteins (873):
ABHD10, FKBP8, MOS, KCNIP4, GRIN2A, GART, CHP2, PLCB3, HERC1, WDTC1, DRC8, ITPKC, WIPI1, PRKAA1, RAB14, ZFYVE19, DLC1, MAPK15, KCNIP2, PRKACA, CPLX1, UBE2D1, RIT2, AMBRA1, PRKX,
STAT6, STX6, BTBD17, LIMCH1, PPP3CA, ZNF205, AR, UTP11, SMARCA4, TRPM6, VCAM1, FBXL6, SND1, CDC25B, PKN1, CCDC80, ARL17B, RNF126, GAPDH, RAP1A, CABP1, STK11, RAD50, TBC1D5, ZNF358,
CDK17, CETN2, CASP3, GADD45A, C21orf91, EFCAB8, ARF4, RHOG, CAMKK2, MAPKAPK2, RAD17, HASPIN, ACTN4, MYH8, CFL1, ROCK2, STK32A, PRDX1, PIM3, ZBTB47, PAK2, NEK7, MAP2K5, DMC1, MEF2A,
TCP10L, RASL10A, LIMA1, ARL14, CALM3, RCVRN, RHOH, CIDEC, VAMP8, DMPK, LYPLA1, EFCAB13, STK3, ARL17A, HCK, PACSIN3, RAP1B, FBXW8, AIF1L, UBE2D2, MGMT, STAT3, CHD3, CASP4, HSF1,
EPS15L1, AGMAT, MAPK3, NCS1, CARD10, CASP8, CALML5, CELF5, ACTN2, PPM1M, TRIP13, SRF, KCNIP3, PAPPA2, ARL13B, HSFX1, ARL1, TUBD1, STK32C, LMF2, UBQLN1, POP5, TRIML2, TMEM160, MIB1,
TXNIP, ADCK1, GEM, GNA13, TMEM135, CAPN15, GPS2, CDK1, CNTRL, ILK, LAMA4, IRAK4, RALA, PPP3R2, DUSP14, DKK3, PPP1CB, FOXD2, OARD1, PRDX2, ATR, PIAS4, YWHAQ, IL21R, CAMKK1,
PRKCZ, ARRDC2, FFAR2, VEGFA, YWHAH, PNMA8B, IL5RA, TIMM50, RHOJ, MYC, F2RL3, OGFOD1, FZR1, CLK3, AURKB, ZNF346, FBXW7, DHTKD1, SLC25A16, CETN3, CPLANE2, ARRDC3, STK4, CDK3, DGKI,
PDCD7, RHEBL1, TSSK6, ZBTB7B, PLEC, TSSK1B, ATP2C2, BAG5, FBXO16, ATCAY, TSSK2, CFL2, ABHD17A, LRGUK, RAB11A, RABL2A, MSMB, GABARAPL2, GRIN1, DSTN, DAXX, E2F8, TTN, CETN1, RIPK2,
SASH3, DAP3, WHAMM, ATG9A, RIT1, NUAK1, MYL4, SNAI2, ATG2B, TLX2, MUS81, FBXL19, CDC25C, OXSR1, TRIM23, RHEB, ZBTB12, SPZ1, CACNG8, BTBD6, ACTN1, OCM, MAPK10, RAP2B, RAC2,
ITPKA, PSMD3, MAP2K6, AKT3, CHP1, STK32B, MYL3, RRAD, CDC37, CIB3, CDC7, CALML4, RHOA, RACK1, ZYX, SYNPO, DVL1, ARL5A, PPTC7, SCAF1, CCDC85B, STUB1, TNNC2, TRIB2, TAGLN,
CIB2, ARRDC4, TDRD7, ARL5C, ERCC6, CCND1, SCPEP1, MEF2B, CXCR3, TCERG1, BIK, RABL2B, GUCA1C, DIRAS3, SLC8B1, SLC2A12, PPP1R14C, PYCARD, RAC1, TPM2, HMG20B, EPS15, API5, ROCK1, HPCA,
PPP1R12B, CP, ARL16, TM2D1, MYH6, ARF1, MAGI3, MAPK1, MYH14, MYL6, ARHGEF11, MYH4, BMP2, CLHC1, ZMYND10, PLXNB2, PPP5D1P, CTDNEP1, BMP2K, MCL1, ARF3, AURKA, ARRDC5, TMEM259, PPP5C,
ARL15, CHEK1, MMP23B, GABPB2, ATP2A3, PPP3R1, SRPRB, PRDX3, RAB2A, FHIT, GTF2H1, E2F3, KIF2B, PAWR, ARPP19, GPR149, FBXW9, IL6, ARL4C, ARL5B, AVEN, DUSP18, XPO1, EFCAB3, DLG1,
ZNF233, PTEN, PIP5K1C, CDK7, C1RL, FHL2, MYH15, DTNBP1, MSN, PRKAB2, DFFA, PVALB, GIPC3, KRAS, SPATA19, CTDSP1, PPP6C, CHMP1A, ATG7, DBNL, SPOP, ACCS, TSSK4, ATP2C1, ARL8B,
GRB14, SHROOM3, EHBP1, RHOF, RASL11A, STX1A, CALML6, DAPK1, ARL4D, CDC42BPA, STX8, VRK2, AIF1, PPP1CC, HRAS, SAMD4B, SIVA1, RNF17, MYO5C, ATG101, STK24, PRKAA2, ZBTB7A, DAPK2, DHODH,
CDK5, KLF7, RASL10B, TPM3, PIM2, CABP7, GPN2, SLC35B1, DIRAS1, THNSL2, RHOBTB2, GNA12, PATJ, MAPK14, PNPLA5, FMR1, MYL9, NRAS, NLK, MCM3, RHOD, GRIN2B, YWHAE, MYL7, VWA1,
NUBP1, ITPR1, EHBP1L1, MFHAS1, TPM4, DLG4, CALN1, CDC25A, RASL11B, USP32, NAB2, EFCAB9, SLC39A3, CLXN, MYO18A, YWHAG, BTBD3, RHOB, CABP2, SGK3, TDRD6, UHRF1, SLC2A4RG, EPRS1, PPEF1,
CSK, TRPM7, PPP4C, UBQLN4, FURIN, RHOU, RERGL, A1BG-AS1, MYLK, DUSP21, MAPK4, GRIN2D, NHERF2, CASP5, TESC, MRPS22, NEFM, RASD2, PPP1R16A, HMCN2, TM9SF2, HSF2, ITPKB, PDP2, SYN1,
VARS1, TP53INP1, BTBD1, CDC42BPB, MKNK2, PRSS33, ARL3, ARL10, GLI4, TUBB6, BCAR1, SQSTM1, NMRK2, RAC3, ZNF768, MYO19, RAB4B, CALB1, EZR, MRAS, FYN, SYNRG, MYH3, RHOC, CAMTA1,
NUDC, ZNF653, MAPK11, STEAP1B, GAK, PNPLA6, PIK3C3, RFC2, ULK3, CASP2, DLG2, MYH7, LMNA, PPP1CA, PRKACG, RPTOR, DUSP5, SPO11, AKT1, ZFR2, PAK4, EEF1G, TPM1, STK17A, RND1,
PRKDC, BNIP3, RHOQ, SCGN, SFN, POLRMT, ACCSL, DNAJA3, ATF4, FASN, VRK1, RAD1, PDK1, CTDSPL2, PIM1, ERAS, SLC2A6, PAPOLG, VPS41, GAPDHS, PAK1, PARVA, MTOR, STX10, PRDX4,
INSC, GRIN2C, MYH7B, MAP3K8, EPHX1, GORASP2, ARAP3, DFFB, CDK10, EFCAB11, PDCD10, DGKZ, ZBTB45, AURKC, HORMAD1, PIGT, DLK1, MET, SLC2A10, CDK9, SYN2, ARF6, SLC2A13, RAB4A, RHOV,
ZNF777, WDR86, GSN, OSBPL7, MIB2, CLTC, ABRAXAS2, PSMC3IP, CABP5, TRIM16L, MRPL13, CIT, KLF16, RHOBTB3, ATG4D, HSPBP1, ERAL1, SLK, CDC14A, TNFRSF8, PIN1, CALB2, METTL6, HMCN1, CABP4,
TGFBR1, RRAS, RND2, FBXO24, FOCAD, NMRK1, FBXW2, CAT, CHEK2, ZMYM3, NINL, CYP24A1, HIPK4, MED1, RASL12, UBLCP1, CALML3, RAB2B, MYO9B, RAB39B, ATP2A2, MYH2, PARS2, ULK1, SMTNL1,
NCAPH2, MYL12A, ZNF865, SRC, CTDSPL, MEF2D, CDK2, CALM2, EEF2, BOP1, RND3, PRKACB, RRAS2, SPOPL, MYT1, NEK2, SGK2, AIFM3, STK39, ZNF512B, SECTM1, MYH1, HPCAL4, UNC5A, ANKRD52,
EIF3B, SRM, RRM1, MYH13, RAD54L, ARRDC1, ARHGAP22, SCAND1, CDC20, MAP1S, RB1CC1, PTMS, NCALD, EFCAB6, MAPK8, RAP2A, MAPK7, SAMD4A, RIPK3, MYL10, GNB2, TAB1, RALB, IQGAP1, RPS6KB1,
BIRC3, GSK3B, CDK16, CDK4, DLAT, KLHDC3, TRPC4AP, RAB39A, HSF4, SYN3, CDC34, DUSP7, ARL4A, DENND2D, INTS10, NEK3, PTPA, PKMYT1, MYH11, HSFX2, HRK, ZNF787, TNNC1, TMEM65, MYL11,
MAP2K3, RAB11B, CAMTA2, ATP2A1, HMGCR, CHMP6, PDCD2, PPP2CA, MAPK13, FBXW10, VSNL1, ZNF524, COL4A1, PDP1, RERG, ZNF180, ARL9, CDC42, EIF5A, STK10, CTDSP2, NME6, MYH9, GSTT2B, HECW1,
UBE2D4, EIF1B, MEF2C, PPP1R12C, YWHAZ, STK25, MYL1, IL24, TSLIG3A, TRAF7, CDK18, TEN1-CDK3, GABPB1, UNC5B, PLD2, ITPR3, CTSZ, CIB4, CDK15, PABIR1, YWHAB, ECT2L, KLHL20, HPCAL1, WEE1,
SLC2A8, ARL8A, ATP1A2, GAMT, PLCXD1, FSTL3, HORMAD2, BAD, PPP3CB, BGLAP, ANAPC2, ARHGEF12, PDCD6, REXO1, KLF6, ARL11, ATG16L1, STK26, ADGRL2, MYL12B, TLE6, VDR, RAB12, LCK, TDRD1,
MXD4, RAB3IP, AATF, ARHGEF3, NME3, MYH10, CIB1, PPP2CB, FLNA, ADCK2, CTDP1, SYNCRIP, SPSB1, RAB42, TDRD5, NDUFV1, RHOT2, RBFA, KCNIP1, RHOT1, HSP90AB1, COPE, AQR, BTBD2, REM1,
MYL2, FCER2, CEP104, WT1, IL10, PPP1R12A, ADCK5, MAFK, NACC1, PLXDC2, RPS6KB2, CD22, RFC5, MAPK6, ARL6, FBXW10B, OCM2, REM2, GCH1, CDK6, RASD1, ANKRD45, CALM1, HSP90AA1, CLK2,
TDRD15, STK16, MYL6B, CLTCL1, DIRAS2, MTCH2, CEP170, PDIK1L, ATG12, UBE2D3, LARP1, RHBDL3, RAP2C, DNAJC27, PDPK1, ACTN3, DAP, MAP2K7, RAD54B, EIF4G1, H3-7, AKT2, ARF5, CDKN1A, NDUFA9,
PPP1R14D, NEK6, RPL13A, MYL5, PRSS21, EFR3A, SGK1, ZNF316, RAB25, EFCAB7, TXLNG, SPATA21, DLG3, PPP1R14A, TP53, RHOBTB1, MPRIP, PPP3CC, RAD51C, MDM2, MAPK9, UNC5C, GUCA1B, GUCA1A, NIM1K,
SMARCA2, MAPK12, ZNF628, CREB3, RAB3IL1, TRIM32, ERMP1, THAP1, MAP2K1, BECN1, MYOZ3, TICAM1, PPEF2, PCBD2, TSG101, TNFSF14, AAK1, CDKL1, MAP2K2, GADD45B, CREB3L3, PTK7, TSSK3
